Organism: Homo sapiens
Source: miEAA, NPInter precursor

microRNAs (1):
hsa-mir-3176

microRNA set: BLOC1S6
